Organism: Homo sapiens
Source: DisGeNET, all sources
Class: Neoplastic Process

Score 0.3 or more (2):
SDHB, SDHAF2

Score 0.1 to 0.3 (2):
SDHC, SDHD

Score below 0.1, mostly text-mined (11):
- RET (ret proto-oncogene)
- SARDH (sarcosine dehydrogenase)
- SDHA (succinate dehydrogenase complex flavoprotein subunit A)
- SORD (sorbitol dehydrogenase)
- SDS (serine dehydratase)
- ESR1 (estrogen receptor 1)
- HIF1A (hypoxia inducible factor 1 subunit alpha)
- KIT (KIT proto-oncogene, receptor tyrosine kinase)
- PPP2R1B (protein phosphatase 2 scaffold subunit Abeta)
- VHL (von Hippel-Lindau tumor suppressor)
- LONP1 (lon peptidase 1, mitochondrial)

Disease: hereditary paraganglioma
UMLS: C1333993
